# establishment or maintenance of polarity of embryonic epithelium (GO:0016332)

Organism: Homo sapiens
Source: miEAA, GO Annotations indirect mature

microRNAs (118):
- hsa-miR-6883-5p
- hsa-miR-6871-5p
- hsa-miR-1228-3p
- hsa-miR-4763-3p
- hsa-miR-4728-5p
- hsa-miR-6849-5p
- hsa-miR-7106-5p
- hsa-miR-548x-5p
- hsa-miR-30b-3p
- hsa-miR-302a-3p
- hsa-miR-940
- hsa-miR-548f-5p
- hsa-miR-3689d
- hsa-miR-6848-3p
- hsa-miR-3689a-3p
- hsa-miR-378a-5p
- hsa-miR-6817-5p
- hsa-miR-6134
- hsa-miR-1468-3p
- hsa-miR-1207-5p
- hsa-miR-1273h-5p
- hsa-miR-125a-3p
- hsa-miR-520e-3p
- hsa-miR-6886-5p
- hsa-miR-520d-3p
- hsa-miR-2116-3p
- hsa-miR-4736
- hsa-miR-149-3p
- hsa-miR-548g-5p
- hsa-miR-4689
- hsa-miR-302b-3p
- hsa-miR-6779-5p
- hsa-miR-6780a-5p
- hsa-miR-4433b-3p
- hsa-miR-374b-5p
- hsa-miR-302e
- hsa-miR-4639-5p
- hsa-miR-93-3p
- hsa-miR-6843-3p
- hsa-miR-520a-3p
- hsa-miR-181a-5p
- hsa-miR-21-5p
- hsa-miR-4722-5p
- hsa-miR-6815-5p
- hsa-miR-23a-5p
- hsa-miR-4769-3p
- hsa-miR-7150
- hsa-miR-373-3p
- hsa-miR-4685-5p
- hsa-miR-4710
- hsa-miR-764
- hsa-miR-548e-3p
- hsa-miR-765
- hsa-miR-6808-5p
- hsa-miR-3691-5p
- hsa-miR-3934-5p
- hsa-miR-181d-5p
- hsa-miR-130b-3p
- hsa-miR-19b-3p
- hsa-miR-3150b-3p
- hsa-miR-548aw
- hsa-miR-375-3p
- hsa-miR-3689c
- hsa-miR-6727-3p
- hsa-miR-6821-3p
- hsa-miR-5196-5p
- hsa-miR-6879-5p
- hsa-miR-7854-3p
- hsa-miR-4713-5p
- hsa-miR-873-5p
- hsa-miR-519b-3p
- hsa-miR-520c-3p
- hsa-miR-640
- hsa-miR-302c-3p
- hsa-miR-181c-5p
- hsa-miR-23b-5p
- hsa-miR-548aj-5p
- hsa-miR-4632-3p
- hsa-miR-155-5p
- hsa-miR-6790-3p
- hsa-miR-148a-3p
- hsa-miR-532-3p
- hsa-miR-4722-3p
- hsa-miR-302d-3p
- hsa-miR-4698
- hsa-miR-6837-5p
- hsa-miR-374a-5p
- hsa-miR-6893-5p
- hsa-miR-6858-5p
- hsa-miR-7-5p
- hsa-miR-519c-3p
- hsa-miR-3689b-3p
- hsa-miR-548ar-3p
- hsa-miR-181b-5p
- hsa-miR-520b-3p
- hsa-miR-519a-3p
- hsa-miR-6747-3p
- hsa-miR-6799-5p
- hsa-miR-150-5p
- hsa-miR-3714
- hsa-miR-6074
- hsa-miR-3681-5p
- hsa-miR-548az-3p
- hsa-miR-372-3p
- hsa-miR-548f-3p
- hsa-miR-7113-5p
- hsa-miR-6851-5p
- hsa-miR-6865-5p
- hsa-miR-4747-5p
- hsa-miR-4764-5p
- hsa-miR-335-5p
- hsa-miR-548a-3p
- hsa-miR-4784
- hsa-miR-5683
- hsa-miR-9500
- hsa-miR-6785-5p
- hsa-miR-19a-3p
- hsa-miR-192-5p
